Organism: Mus musculus
Source: Gene Ontology annotations
Aspect: molecular function
Evidence codes: IEA electronic annotation; ISO sequence orthology; ISS sequence or structural similarity

Genes annotated directly (4):
- Actn4 (actinin alpha 4): enables, ISO
- Pnp2 (purine-nucleoside phosphorylase 2): enables, ISO
- Cda (cytidine deaminase): enables, ISS; IEA; ISO
- Pnp (purine-nucleoside phosphorylase): enables, ISO

Further genes annotated to more specific terms (8):
Ada, Adora1, Dck, Oard1, Oxgr1, Polr1b, Polr2b, Polr3b

GO term: nucleoside binding
Binding to a nucleoside, a compound consisting of a purine or pyrimidine nitrogenous base linked either to ribose or deoxyribose.
Identifier: GO:0001882
Parent terms: is a carbohydrate derivative binding; is a heterocyclic compound binding
Child terms with annotated genes: purine nucleoside binding (4); pyrimidine nucleoside binding (1); deoxyribonucleoside binding (1); ribonucleoside binding (3)
